Phenotype: Intracellular accumulation of autofluorescent lipopigment storage material
Species: Homo sapiens
Database: Human Phenotype Ontology gene annotations
Description: The intracellular accumulation of autofluorescent storage material.
Identifier: HP:0003204
Parent terms: is a Abnormal cellular physiology
Child terms with annotated genes: Curvilinear intracellular accumulation of autofluorescent lipopigment storage material (7); Fingerprint intracellular accumulation of autofluorescent lipopigment storage material (6); Rectilinear intracellular accumulation of autofluorescent lipopigment storage material (3)

Genes with this phenotype in their diseases (1):
- CLN8 (CLN8 transmembrane ER and ERGIC protein): Northern epilepsy (ORPHA:1947, very frequent)

Further genes annotated to more specific terms (7):
- CLN3 (CLN3 lysosomal/endosomal transmembrane protein, battenin)
- NDRG1 (N-myc downstream regulated 1)
- CLN5 (CLN5 lysosomal BMP synthase)
- TPP1 (tripeptidyl peptidase 1)
- KCTD7 (potassium channel tetramerization domain containing 7)
- CLN6 (CLN6 transmembrane ER protein)
- DNAJC5 (DnaJ heat shock protein family (Hsp40) member C5)
